GO term: osteoblast development
Species: Mus musculus
Database: Gene Ontology annotations
Description: The process whose specific outcome is the progression of an osteoblast over time, from its formation to the mature structure. Osteoblast development does not include the steps involved in committing a cranial neural crest cell or an osteoprogenitor cell to an osteoblast fate. An osteoblast is a cell that gives rise to bone.
Identifier: GO:0002076
Parent terms: is a cell development; part of osteoblast differentiation
Aspect: biological process
Evidence codes: IBA biological aspect of ancestor; IDA direct assay; IEA electronic annotation; IGI genetic interaction; IMP mutant phenotype; ISO sequence orthology

Genes annotated directly (19):
- Ache (acetylcholinesterase): involved in, IEA
- Clec5a (C-type lectin domain family 5, member a): involved in, IDA PMID:19251634
- Gli2 (GLI-Kruppel family member GLI2): acts upstream of or within, IDA PMID:16880529; IMP PMID:16880529
- Hdac4 (histone deacetylase 4): acts upstream of or within, IMP (results in development of osteoblast) PMID:15990875
- Hdac5 (histone deacetylase 5): acts upstream of or within, IMP (results in development of osteoblast) PMID:15990875
- Hey1 (hairy/enhancer-of-split related with YRPW motif 1): acts upstream of or within, IGI with Runx2 PMID:18986983
- Hoxa2 (homeobox A2): acts upstream of or within, IGI with Satb2 (occurs in skeleton; results in development of osteoblast) PMID:16751105
- Jund (jun D proto-oncogene, AP-1 transcription factor subunit): acts upstream of or within, IGI with Men1 PMID:15563473
- Limd1 (LIM domains containing 1): involved in, IMP PMID:17092936; IMP PMID:18657804
- Lrp5 (low density lipoprotein receptor-related protein 5): acts upstream of or within, IMP (occurs in bone) PMID:16790443 | involved in, IMP PMID:17700537
- Men1 (multiple endocrine neoplasia 1): acts upstream of or within, IGI with Smad3 PMID:15150273; IGI with Jund PMID:15563473; ISO
- Msx2 (msh homeobox 2): acts upstream of or within, IMP (occurs in long bone epiphysis) PMID:10742104
- Pth1r (parathyroid hormone 1 receptor): acts upstream of or within, IMP (occurs in tibia; results in development of osteoblast) PMID:9832460
- Pthlh (parathyroid hormone-like peptide): acts upstream of or within, IMP (occurs in tibia; results in development of osteoblast) PMID:9832460 | involved in, IBA
- Runx2 (runt related transcription factor 2): acts upstream of or within, IGI with Hey1 PMID:18986983
- Satb2 (special AT-rich sequence binding protein 2): acts upstream of or within, IGI with Hoxa2 (occurs in skeleton; results in development of osteoblast) PMID:16751105; IMP (occurs in skeleton; results in development of osteoblast) PMID:16751105
- Shh (sonic hedgehog signaling molecule): acts upstream of or within, IDA PMID:16880529
- Smad3 (SMAD family member 3): acts upstream of or within, IGI with Men1 PMID:15150273
- Tnn (tenascin N): involved in, IDA PMID:17395156
